Transcription factor: ZNF671 (zinc finger protein 671)
Species: Homo sapiens
Database: TransmiR v3, ChIP-seq

Level 1: binding at a predicted promoter (6):
- hsa-mir-5087
- hsa-mir-10396a
- hsa-mir-7-3
- hsa-mir-3143
- hsa-mir-12136
- hsa-mir-3648-2

Level 2: binding at a promoter supported by high-throughput data (2):
- hsa-mir-4512
- hsa-mir-1539
